GO term: positive regulation of cytoplasmic translational elongation
Species: Xenopus laevis
Database: Gene Ontology annotations
Description: Any process that activates or increases the frequency, rate or extent of cytoplasmic translational elongation.
Identifier: GO:1900249
Synonyms: up regulation of cytoplasmic translational elongation; up-regulation of cytoplasmic translational elongation; upregulation of cytoplasmic translational elongation
Parent terms: is a positive regulation of translational elongation; is a regulation of cytoplasmic translational elongation
Regulates: positively regulates cytoplasmic translational elongation
Aspect: biological process
Evidence codes: ISS sequence or structural similarity

Genes annotated directly (1):
- smyd5.L (SMYD family member 5 L homeolog): acts upstream of or within, ISS
